O-glycan processing, core 3 (GO:0016269)
Homo sapiens, miEAA, GO Annotations indirect mature

microRNAs (9):
hsa-miR-2355-3p hsa-miR-3614-5p hsa-miR-3909 hsa-miR-518a-5p hsa-miR-527 hsa-miR-548aw hsa-miR-6500-3p hsa-miR-676-3p hsa-miR-6852-3p
